mmu-miR-761 (microRNA 761)
Mus musculus, RegNetwork

Targets (642):
Nfkb1, Gnl1, Rassf5, Dok4, Nalf1, Pank1, Kcnc1, Nhlh1, Septin3, Pip5kl1, Hmgn3, Jagn1, Lhx6, Mobp, Il17rd, Tbc1d24, Ldha, Ch25h, Reep1, Zfp592, Immt, Nckap5l, Bcl11a, Cacna2d1, Thrap3,
Cenpo, Npcd, Calu, Phlpp2, Sidt1, Plpp3, BC029214, Tgoln1, Cbx5, Cry2, Fndc5, Ppp2cb, Ubl3, Myrip, Gas7, Wap, Pde4dip, Cadm1, Sorcs1, Tef, Rgma, Kpna1, Ccdc22, Tbc1d10b, Naa15,
Apln, Tle4, Wdtc1, Cdc14a, Rab5b, Ly6h, Hapstr1, Brpf1, Arhgap26, Rbms2, Camk2d, Dnd1, Sdad1, Vgll1, Gabra6, 5430421N21Rik, Pcdh20, Nhsl3, Tbc1d8b, Rexo1, Pgf, Slc61a1, Tcaf1, Tmem33, Ntrk2,
Kcnc4, Bace1, Tcn2, Nckipsd, Atp2a2, Safb2, Pheta2, Cdk12, Capza1, Zbtb10, Mrc2, Psen2, Klhl18, Scgn, Szrd1, Ubap2l, Nbl1, Fbxo3, Emx1, Ltf, Rad9b, Igdcc3, Trpc2, Rab4b, Ttl,
Pim1, Ttll4, Col12a1, Ankrd13c, Srsf1, Dek, Lin7c, Psat1, Dtna, Dctn2, Wdr82, Tmem219, Galnt1, Ezh1, Zfand6, Get3, Mapk1ip1l, Ceacam1, Cyb5rl, Arf5, Ptprj, Grik4, Plekhj1, Eif4g1, Gjb6,
Cbx2, Foxp1, E230015B07Rik, Nuak1, Pm20d1, Hp1bp3, Itpr3, Dock9, Vasn, Pou4f2, Xylt2, Pcca, Scn2a, Tanc2, Rpia, Defb19, Rtl8b, Trps1, Trim44, Eif4e1b, Slc4a4, Septin4, Dpy19l4, Mthfr, Zic1,
Phf6, Susd6, Zfand3, Slc6a6, Nras, Trim46, Celf2, Jmjd8, Rtl8a, Cpsf4, Scn3a, Cdip1, Pcdh7, Sez6l2, Add1, Gna13, Plagl2, Uimc1, Nrarp, Klhl6, Lmod1, Wnt3, Mll2, Cnot2, Vapb,
Qki, Tacc1, Rfx7, Psmg2, Eme2, Add2, Rex1bd, Agbl5, Rpl37a, Lmna, Rpgr, Ubtd1, Elapor2, Fgf14, Eif4a2, Lipg, Sulf1, Tspan9, Capns1, Yipf3, Adamts19, Galnt7, Hdgf, Akt3, Atxn7l1,
Hnrnpu, Esrra, Ppp2r1b, Inmt, Tmem127, Gramd2b, Mapre1, Ywhaz, Arhgef12, Nfatc2, Zbtb7c, Dagla, Acaa2, Slc8a1, Slc25a22, Tle3, Pigb, Slco5a1, Bcl11b, Pafah1b1, Myl3, Sfpq, Cpeb2, Manf, Srrm4,
Ammecr1l, Il24, Mark2, Hook2, Ly6c1, Klra3, Morc2a, Jade2, Fgf16, Ypel4, Spcs2, Slc16a3, Adgrd1, Gsk3b, Taco1, Tub, Runx1t1, Proser1, C1ql3, Pcbp2, Asxl1, Pld3, Ppp1r3f, Arpp21, Luzp1,
Cacul1, Zfp142, Trip10, Plxna2, Taf3, Vkorc1, Gpr85, Zbtb20, Marchf6, Taok1, Pafah1b2, Maf1, Twf1, Rnf144a, Cdc42se1, Rbm15b, D430041D05Rik, A930011G23Rik, Setd5, Myadm, Cgn, Dolpp1, Mtm1, Nos3, Ip6k1,
Rusc1, 1700010I14Rik, Ar, Zfp346, Klc2, Ube2z, Camta1, Ptdss1, Sec24c, Cd79b, Scg5, Cd320, Fbxl20, Galnt5, Arhgef9, Hsd17b8, Psmd11, Atp6v0a1, Ift54, Tbcel, Gcc2, Dync2li1, Ubfd1, Usp54, Cd247,
Mss51, Golga2, 4930503L19Rik, Tmem178b, Shank3, Clpsl2, Pum1, Atxn1l, Slc30a1, Pcif1, Sema4d, Zfp276, Nucks1, Bcl2l2, Arl2, Tmem248, Sigmar1, Tgoln2, Kansl3, Slc4a8, Cnot9, Ankfy1, Arhgap33os, Rab14, Arhgap31,
Cxcl12, Shisa4, Eri3, Leprotl1, Amigo3, Timp2, Pgrmc2, Larp1, Pik3ap1, Slc2a1, Rtf1, Fam20b, Myo18a, Nmb, Espn, Chmp4b, Ly6c2, Zbtb41, Kansl1, Vipas39, Zbtb9, Myh2, Wee1, Sptbn2, Slc22a17,
Mink1, Sh3gl3, Esrrg, Gpd1, Sit1, Tbc1d22b, Baz2a, Bcl2l11, Crkl, Rab8b, Mmp24, Celsr2, Csf1, Csnk1g2, Pcnx3, Pik3cb, Pick1, Abpb, Phc2, Myoz1, Rcsd1, Dennd2b, Bcl9l, Adora2a, Pla2g10,
Cbl, Scg2, Fstl3, Abr, Wnt2b, Grk2, Rc3h1, Kctd1, Krt5, Lrrc15, Irgq, AU022751, Sft2d2, Txnrd3, Yaf2, Frs3, Ctnnb1, Smarcc1, Rnf44, Dmd, Cd164l2, Rgp1, Nfatc3, Haao, Esam,
P2rx5, Smg7, Nrbp1, Pdrg1, Pias1, Dio3, AU019823, Usp46, Gfra3, Zfp335, Tpm2, Fbxl6, Galnt18, Tmem161b, Shisa6, Itch, Wdr13, Tgfa, Crtac1, Aar2, Adam23, Cep85, Mapk7, Sall1, Scgb2b2,
Hmga1, Uggt1, Slc23a3, Rnf43, Thsd7a, Lrp5, Gpr156, Bpifa3, Gadl1, Uqcr10, Pptc7, Polg, Celf1, Col11a1, Med19, Adss, Lrrc28, Txlng, Ccdc190, Epc1, Slc23a2, Tbl1xr1, Caprin1, Tmem268, Pianp,
Nptxr, Tfap2c, Megf11, Rad54l2, Rtn2, Klc4, Zfp445, Traf3, Pter, Mzb1, Vps11, Asb11, Cacna1i, Acap2, Tmed8, Sprr2a1, Scamp3, Ccdc27, Trappc3, Plet1, Ube2v1, Spag11b, Itgb3bp, Snx27, Snx12,
Actl11, Srrm2, Mllt10, Irf1, Grin1, Psmf1, Hnrnpul2, Chic2, Mpdz, Taf8, Ing1, Foxm1, Usp19, Cdh11, Tmem97, Ift122, Med17, Srpk2, Srgap3, Hagh, Pramel17, Lratd2, Fbxl14, Naa30, Peg10,
Tnrc6b, Prrc2b, Ralgapb, Uggt2, Btaf1, Kif1b, Prr15l, Apobec2, Dcbld1, Kpna6, Cimap1c, Prr14l, Ndc1, Ppme1, Ski, Capn13, Zbtb39, Rgl1, Nufip2, Anxa9, Pcnx1, Tet3, Errfi1, Cxxc5, Gng11,
Bckdk, Ssbp3, Fpgs, Hmg20a, Ube2r2, Stim2, Peli3, Irs1, Hoxc9, Znrf1, Lrp8, Tcf20, Stxbp1, Limk2, Taf15, Has1, Clasp1, Icmt, Umod, Neo1, Osbpl5, Nsd1, Fbxo41, Krt23, Dbndd2,
Gnai2, Capn5, Rapgefl1, Plcg1, Nkx2-5, Ciita, Snx18, Creb5, Foxp2, Arvcf, Myo1c, Aktip, Pappa, Clcn1, Kdm2a, Naa50, Ankrd40, Rasgef1c, Hipk1, Itsn1, Cdipt, Zbtb16, Nomo1, Cdk1, L1cam,
Hmga1b, Zbtb8b, Ppm1a, Ptpn23, Tmem101, Fstl4, Irak1, Pard6g, Pdp1, Trim66, Hdac9, Mapt, Zfp710, Ankrd52, Pcbp4, Klhdc10, Bdkrb1, Clcn6, Kbtbd2, Ldoc1, Wbp11, Map2, Krt12, Cobll1, Slc36a1,
Parp16, Fam53c, Ing4, Socs7, Map6, Dnajc25, Nherf2, Casz1, Ipo11, Scp2d1, Entpd3, Tle1, Dapk2, Nrxn3, Thtpa, Tab3, F11r, Cpd, 5930403N24Rik, Me3, Mb21d2, Gpsm3, Fkbp5, Csf3, Hoxc4,
Fign, Ncor1, Tppp3, Kif21b, Ring1, Irak2, Creb1, Jade1, Cd40, Cfap20, Rubcn, Eml1, Sall4, Micu1, Gnal, Lysmd3, Arpc5l
